# hyperbilirubinemia

Organism: Homo sapiens
Source: Harmonizome dataset HPO Gene-Disease Associations
Set type: phenotype
Association: gene-phenotype associations by mapping disease genes to disease phenotypes
Measurement: association by data aggregation

An inherited metabolic disorder that involves elevated levels of bilirubin resulting from disruption of bilirubin metabolism. (Human Disease Ontology, DOID_2741)

Genes (36):
- VIPAS39 (VPS33B interacting protein, apical-basolateral polarity regulator, spe-39 homolog)
- PRF1 (perforin 1)
- HK1 (hexokinase 1)
- SLC17A5 (solute carrier family 17 member 5)
- LBR (lamin B receptor)
- SC5D (sterol-C5-desaturase)
- SLC4A1 (solute carrier family 4 member 1 (Diego blood group))
- AKR1D1 (aldo-keto reductase family 1 member D1)
- PAX8 (paired box 8)
- AMACR (alpha-methylacyl-CoA racemase)
- SLC25A13 (solute carrier family 25 member 13)
- RFX6 (regulatory factor X6)
- G6PD (glucose-6-phosphate dehydrogenase)
- RHAG (Rh associated glycoprotein)
- ANK1 (ankyrin 1)
- TRMU (tRNA mitochondrial 2-thiouridylase)
- ALDOB (aldolase, fructose-bisphosphate B)
- ABCB11 (ATP binding cassette subfamily B member 11)
- SLCO1B1 (solute carrier organic anion transporter family member 1B1)
- HSD3B7 (hydroxy-delta-5-steroid dehydrogenase, 3 beta- and steroid delta-isomerase 7)
- UGT1A1 (UDP glucuronosyltransferase family 1 member A1)
- VPS33B (VPS33B late endosome and lysosome associated)
- SLCO1B3 (solute carrier organic anion transporter family member 1B3)
- KLF1 (KLF transcription factor 1)
- GPX1 (glutathione peroxidase 1)
- PKLR (pyruvate kinase L/R)
- ABCC2 (ATP binding cassette subfamily C member 2)
- PEX19 (peroxisomal biogenesis factor 19)
- SEC63 (SEC63 protein translocation regulator)
- SPTB (spectrin beta, erythrocytic)
- DGUOK (deoxyguanosine kinase)
- PRKCSH (PRKCSH beta subunit of glucosidase II)
- CPT2 (carnitine palmitoyltransferase 2)
- ADK (adenosine kinase)
- PFKM (phosphofructokinase, muscle)
- ATP8B1 (ATPase phospholipid transporting 8B1)

Link: http://compbio.charite.de/hpoweb/showterm?id=HP:0002904
